# cytoplasmic stress granule

Organism: Sus scrofa
Source: Gene Ontology annotations
Aspect: cellular component
Evidence codes: IBA biological aspect of ancestor; IEA electronic annotation; ISS sequence or structural similarity

A dense aggregation in the cytosol composed of proteins and RNAs that appear when the cell is under stress.

Genes annotated directly (9):
- EIF2S1 (eukaryotic translation initiation factor 2 subunit alpha): located in, ISS; IEA
- FMR1 (Fragile X messenger ribonucleoprotein 1): is active in, IBA; IEA | located in, IEA
- FXR1 (FMR1 autosomal homolog 1): is active in, IBA; IEA
- FXR2 (FMR1 autosomal homolog 2): is active in, IBA; IEA
- HECA (hdc homolog, cell cycle regulator): is active in, IEA
- MCRIP2 (MAPK regulated corepressor interacting protein 2): is active in, IEA | located in, IEA
- TRIM21 (tripartite motif containing 21): is active in, IEA | located in, IEA
- VCP (valosin containing protein): located in, IEA; ISS
- ZNFX1 (zinc finger NFX1-type containing 1): is active in, IEA | located in, IEA

Genes annotated directly: is active in, IBA (13):
A0A4X1SFU0, ATXN2, DDX19B, DDX25, LARP1B, LOC100524144, PABPC1L, PABPC4L, PABPC5, RC3H2, ROCK1, SSB, STAU2

Genes annotated directly: located in, IEA (36):
A0A5G2QX73, A0A5G2QZJ6, A0A8W4FJB2, ANG, CAPRIN1, CASC3, CSDE1, DDX1, DDX3X, DYRK3, EIF4G1, ENDOV, GIGYF2, HABP4, HIPK2, KPNB1, MBNL1, MCRIP1, MOV10, OGFOD1, PKP1, PRKAA2, PUM1, PUM2, RBPMS,
RBPMS2, RNF135, RPTOR, TIA1, TIAL1, TRIM25, USP5, YBX1, YTHDF1, YTHDF2, YTHDF3

Genes annotated directly: is active in, IBA | located in, IEA (10):
IGF2BP1, IGF2BP3, NUFIP2, IGF2BP2, ZFAND1, PABPC1, RC3H1, G3BP2, ATXN2L, G3BP1

Identifier: GO:0010494
Synonyms: cytoplasmic mRNP granule; stress granule
Parent terms: is a cytoplasmic ribonucleoprotein granule
